U6 snRNA (adenine(43)-N6)-methyltransferase activity
Arabidopsis thaliana, Gene Ontology annotations

Catalysis of the reaction: adenosine in U6 snRNA + S-adenosyl-L-methionine = H+ + N(6)-methyladenosine in U6 snRNA + S-adenosyl-L-homocysteine.

Identifier: GO:0120048
Synonyms: U6 snRNA m(6)A methyltransferase activity
Parent terms: is a snRNA methyltransferase activity
Aspect: molecular function
Evidence codes: IBA biological aspect of ancestor

Genes annotated directly (1):
- FIO1 (methyltransferase): enables, IBA
